Organism: Mus musculus
Source: Alliance of Genome Resources curated wild-type expression
Aspect: anatomical structure

Genes expressed here (81):
- Ndrg1 (N-myc downstream regulated gene 1): (TS23, RNA in situ) PMID:21267068
- Pde8b (phosphodiesterase 8B): (TS23, RNA in situ) PMID:21267068
- Ppm1l (protein phosphatase 1 (formerly 2C)-like): (TS23, RNA in situ) PMID:21267068
- Mov10 (Mov10 RISC complex RNA helicase): (TS23, RNA in situ) PMID:21267068
- C9orf72 (C9orf72, member of C9orf72-SMCR8 complex): (TS23, RNA in situ) PMID:21267068
- Dll1 (delta like canonical Notch ligand 1): (TS23, RNA in situ) PMID:21267068
- Ppargc1a (peroxisome proliferative activated receptor, gamma, coactivator 1 alpha): (TS23, RNA in situ) PMID:21267068
- Scn5a (sodium channel, voltage-gated, type V, alpha): (TS23, RNA in situ) PMID:21267068
- Thy1 (thymus cell antigen 1, theta): (TS23, RNA in situ) PMID:21267068
- Trim2 (tripartite motif-containing 2): (TS23, RNA in situ) PMID:21267068
- Ctnna2 (catenin alpha 2): (TS23, RNA in situ) PMID:21267068
- Adgrg1 (adhesion G protein-coupled receptor G1): (TS23, RNA in situ) PMID:21267068
- Large2 (LARGE xylosyl- and glucuronyltransferase 2): (TS23, RNA in situ) PMID:21267068
- Krt80 (keratin 80): (TS23, RNA in situ) PMID:21267068
- Serinc5 (serine incorporator 5): (TS23, RNA in situ) PMID:21267068
- Wscd1 (WSC domain containing 1): (TS23, RNA in situ) PMID:21267068
- Phlda1 (pleckstrin homology like domain, family A, member 1): (TS23, RNA in situ) PMID:21267068
- Erbb2 (erb-b2 receptor tyrosine kinase 2): (TS23, RNA in situ) PMID:21267068
- Ttc39c (tetratricopeptide repeat domain 39C): (TS23, RNA in situ) PMID:21267068
- Ntf3 (neurotrophin 3): (TS23, RNA in situ) PMID:21267068
- Kank1 (KN motif and ankyrin repeat domains 1): (TS23, RNA in situ) PMID:21267068
- Btbd3 (BTB domain containing 3): (TS23, RNA in situ) PMID:21267068
- Zcchc7 (zinc finger, CCHC domain containing 7): (TS23, RNA in situ) PMID:21267068
- Ndrg2 (N-myc downstream regulated gene 2): (TS23, RNA in situ) PMID:21267068
- Psapl1 (prosaposin-like 1): (TS23, RNA in situ) PMID:21267068
- Exo1 (exonuclease 1): (TS23, RNA in situ) PMID:21267068
- Abhd14b (abhydrolase domain containing 14b): (TS23, RNA in situ) PMID:21267068
- Epcam (epithelial cell adhesion molecule): (TS23, RNA in situ) PMID:21267068
- Parm1 (prostate androgen-regulated mucin-like protein 1): (TS23, RNA in situ) PMID:21267068
- Dmrt2 (doublesex and mab-3 related transcription factor 2): (TS23, RNA in situ) PMID:21267068
- Entpd3 (ectonucleoside triphosphate diphosphohydrolase 3): (TS23, RNA in situ) PMID:21267068
- Cluh (clustered mitochondria homolog): (TS23, RNA in situ) PMID:21267068
- Bmp4 (bone morphogenetic protein 4): (TS23, RNA in situ) PMID:21267068
- Rab27b (RAB27B, member RAS oncogene family): (TS23, RNA in situ) PMID:21267068
- Nuak2 (NUAK family, SNF1-like kinase, 2): (TS23, RNA in situ) PMID:21267068
- Sbsn (suprabasin): (TS23, RNA in situ) PMID:21267068
- Epb41l4a (erythrocyte membrane protein band 4.1 like 4a): (TS23, RNA in situ) PMID:21267068
- Zfp219 (zinc finger protein 219): (TS23, RNA in situ) PMID:21267068
- Kcnmb4 (potassium large conductance calcium-activated channel, subfamily M, beta member 4): (TS23, RNA in situ) PMID:21267068
- Krt19 (keratin 19): (TS23, RNA in situ) PMID:21267068
- Gpx7 (glutathione peroxidase 7): (TS23, RNA in situ) PMID:21267068
- Tnfrsf21 (tumor necrosis factor receptor superfamily, member 21): (TS23, RNA in situ) PMID:21267068
- Acvr1b (activin A receptor, type 1B): (TS23, RNA in situ) PMID:21267068
- Hopx (HOP homeobox): (TS23, RNA in situ) PMID:21267068
- Fezf1 (Fez family zinc finger 1): (TS23, RNA in situ) PMID:21267068
- Kyat1 (kynurenine aminotransferase 1): (TS23, RNA in situ) PMID:21267068
- Glb1l2 (galactosidase, beta 1-like 2): (TS23, RNA in situ) PMID:21267068
- Edaradd (EDAR associated via death domain): (TS23, RNA in situ) PMID:21267068
- Aox4 (aldehyde oxidase 4): (TS23, RNA in situ) PMID:21267068
- Trim29 (tripartite motif-containing 29): (TS23, RNA in situ) PMID:21267068
- Ankrd35 (ankyrin repeat domain 35): (TS23, RNA in situ) PMID:21267068
- Tmem132c (transmembrane protein 132C): (TS23, RNA in situ) PMID:21267068
- Pdgfa (platelet derived growth factor, alpha): (TS23, RNA in situ) PMID:21267068
- Rab38 (RAB38, member RAS oncogene family): (TS23, RNA in situ) PMID:21267068
- Lipm (lipase family member M): (TS23, RNA in situ) PMID:21267068
- Lpl (lipoprotein lipase): (TS23, RNA in situ) PMID:21267068
- Pdzk1ip1 (PDZK1 interacting protein 1): (TS23, RNA in situ) PMID:21267068
- Grhl1 (grainyhead like transcription factor 1): (TS23, RNA in situ) PMID:21267068
- Ecm2 (extracellular matrix protein 2, female organ and adipocyte specific): (TS23, RNA in situ) PMID:21267068
- Krt6a (keratin 6A): (TS23, RNA in situ) PMID:21267068
- Cd200 (CD200 molecule): (TS23, RNA in situ) PMID:21267068
- Gltp (glycolipid transfer protein): (TS23, RNA in situ) PMID:21267068
- Asprv1 (aspartic peptidase, retroviral-like 1): (TS23, RNA in situ) PMID:21267068
- Grb7 (growth factor receptor bound protein 7): (TS23, RNA in situ) PMID:21267068
- Myc (Myc proto-oncogene, bHLH transcription factor): (TS23, RNA in situ) PMID:21267068
- Snx31 (sorting nexin 31): (TS23, RNA in situ) PMID:21267068
- Kif13a (kinesin family member 13A): (TS23, RNA in situ) PMID:21267068
- Ltbp2 (latent transforming growth factor beta binding protein 2): (TS23, RNA in situ) PMID:21267068
- Adam10 (a disintegrin and metallopeptidase domain 10): (TS23, RNA in situ) PMID:21267068
- Sack1a (scaffolding CK1 anchoring protein A): (TS23, RNA in situ) PMID:21267068
- Art1 (ADP-ribosyltransferase 1): (TS23, RNA in situ) PMID:21267068
- Them5 (thioesterase superfamily member 5): (TS23, RNA in situ) PMID:21267068
- Nfkbia (nuclear factor of kappa light polypeptide gene enhancer in B cells inhibitor, alpha): (TS23, RNA in situ) PMID:21267068
- Pnp (purine-nucleoside phosphorylase): (TS23, RNA in situ) PMID:21267068
- Calcr (calcitonin receptor): (TS23, RT-PCR) PMID:9886862
- Sprr1a (small proline-rich protein 1A): (TS23, RNA in situ) PMID:21267068
- Atp8a1 (ATPase phospholipid transporting 8A1): (TS23, RNA in situ) PMID:21267068
- Far2 (fatty acyl CoA reductase 2): (TS23, RNA in situ) PMID:21267068
- Uqcrh (ubiquinol-cytochrome c reductase hinge protein): (TS23, RNA in situ) PMID:21267068
- Cyp2f2 (cytochrome P450, family 2, subfamily f, polypeptide 2): (TS23, RNA in situ) PMID:21267068
- Rora (RAR-related orphan receptor alpha): (TS23, RNA in situ) PMID:21267068

Further genes annotated to more specific terms (62):
- Gclc (glutamate-cysteine ligase, catalytic subunit)
- Brme1 (break repair meiotic recombinase recruitment factor 1)
- Cxadr (coxsackie virus and adenovirus receptor)
- Nckap5 (NCK-associated protein 5)
- Sorl1 (sortilin-related receptor, LDLR class A repeats-containing)
- Myh14 (myosin, heavy polypeptide 14)
- Dlx1 (distal-less homeobox 1)
- Fam81a (family with sequence similarity 81, member A)
- Actl6a (actin-like 6A)
- Hsd17b11 (hydroxysteroid (17-beta) dehydrogenase 11)
- Ptpn3 (protein tyrosine phosphatase, non-receptor type 3)
- Capg (capping actin protein, gelsolin like)
- Firre (functional intergenic repeating RNA element)
- Esrp2 (epithelial splicing regulatory protein 2)
- Notch1 (notch 1)
- Fat2 (FAT atypical cadherin 2)
- Tmtc2 (transmembrane and tetratricopeptide repeat containing 2)
- Has3 (hyaluronan synthase 3)
- Syt1 (synaptotagmin I)
- Slc6a15 (solute carrier family 6 (neurotransmitter transporter), member 15)
- Nherf1 (NHERF family PDZ scaffold protein 1)
- Tmem184a (transmembrane protein 184a)
- Lmod3 (leiomodin 3 (fetal))
- Six3os1 (SIX homeobox 3, opposite strand 1)
- Fras1 (Fraser extracellular matrix complex subunit 1)
- Vav3 (vav guanine nucleotide exchange factor 3)
- Ncapg (non-SMC condensin I complex, subunit G)
- Pdcd4 (programmed cell death 4)
- 2900026A02Rik (RIKEN cDNA 2900026A02 gene)
- Pla2g7 (phospholipase A2, group VII (platelet-activating factor acetylhydrolase, plasma))
- Prom2 (prominin 2)
- Emp2 (epithelial membrane protein 2)
- Utrn (utrophin)
- Wdpcp (WD repeat containing planar cell polarity effector)
- Nedd9 (neural precursor cell expressed, developmentally down-regulated gene 9)
- Plekha1 (pleckstrin homology domain containing A1)
- Mtcl1 (microtubule crosslinking factor 1)
- Ccno (cyclin O)
- Cobl (cordon-bleu WH2 repeat)
- Tmprss11d (transmembrane protease, serine 11d)
- Jup (junction plakoglobin)
- Cxxc4 (CXXC finger 4)
- Prkci (protein kinase C, iota)
- Bnip3 (BCL2/adenovirus E1B interacting protein 3)
- Ide (insulin degrading enzyme)
- Hpn (hepsin)
- Smarcd2 (SWI/SNF related BAF chromatin remodeling complex subunit D2)
- Cep83 (centrosomal protein 83)
- Stk10 (serine/threonine kinase 10)
- Ier3ip1 (immediate early response 3 interacting protein 1)
- Crabp2 (cellular retinoic acid binding protein II)
- Erbb3 (erb-b2 receptor tyrosine kinase 3)
- Barx2 (BarH-like homeobox 2)
- Tpd52 (tumor protein D52)
- Rps27l (ribosomal protein S27-like)
- Arf4 (ARF GTPase 4)
- Hs6st1 (heparan sulfate 6-O-sulfotransferase 1)
- Ccdc3 (coiled-coil domain containing 3)
- Serpinb5 (serine (or cysteine) peptidase inhibitor, clade B, member 5)
- Dsg2 (desmoglein 2)
- Ehf (ets homologous factor)
- Pfkp (phosphofructokinase, platelet)

Structure: anterior naris
Identifier: EMAPA:18594
Parent terms: part of naris
Child terms with annotated genes: anterior naris epithelium (63)
